# sodium ion transmembrane transporter activity

Organism: Homo sapiens
Source: Harmonizome dataset GO Molecular Function Annotations 2023
Set type: molecular function
Association: gene-molecular function associations from curated gene annotations
Measurement: association by literature curation

Catalysis of the transfer of sodium ions (Na+) from one side of a membrane to the other. (Gene Ontology, GO_0015081)

Genes (35):
- SLC9A6 (solute carrier family 9 member A6)
- SLC9A9 (solute carrier family 9 member A9)
- SLC9B1 (solute carrier family 9 member B1)
- SLC5A10 (solute carrier family 5 member 10)
- SLC9A4 (solute carrier family 9 member A4)
- SLC8B1 (solute carrier family 8 member B1)
- SLC4A8 (solute carrier family 4 member 8)
- SLC41A3 (solute carrier family 41 member 3)
- SLC9A5 (solute carrier family 9 member A5)
- SLC41A1 (solute carrier family 41 member 1)
- SLC9C1 (solute carrier family 9 member C1)
- SLC23A2 (solute carrier family 23 member 2)
- SLC9C2 (solute carrier family 9 member C2 (putative))
- SLC9A2 (solute carrier family 9 member A2)
- SLC3A2 (solute carrier family 3 member 2)
- SLC8A2 (solute carrier family 8 member A2)
- SLC9A1 (solute carrier family 9 member A1)
- ASIC4 (acid sensing ion channel subunit family member 4)
- SLC9A7 (solute carrier family 9 member A7)
- KCNK1 (potassium two pore domain channel subfamily K member 1)
- SLC12A3 (solute carrier family 12 member 3)
- ASIC3 (acid sensing ion channel subunit 3)
- SLC9B2 (solute carrier family 9 member B2)
- TRPM4 (transient receptor potential cation channel subfamily M member 4)
- SLC9A3 (solute carrier family 9 member A3)
- SLC4A11 (solute carrier family 4 member 11)
- SCNN1G (sodium channel epithelial 1 subunit gamma)
- SLC8A3 (solute carrier family 8 member A3)
- CNNM4 (cyclin and CBS domain divalent metal cation transport mediator 4)
- SLC8A1 (solute carrier family 8 member A1)
- SLC9A8 (solute carrier family 9 member A8)
- NALCN (sodium leak channel, non-selective)
- PKD2L1 (polycystin 2 like 1, transient receptor potential cation channel)
- SLC6A20 (solute carrier family 6 member 20)
- TRPM5 (transient receptor potential cation channel subfamily M member 5)

Link: http://amigo.geneontology.org/amigo/term/GO:0015081
